Bromodomain-containing protein 7 (BRD7)
Therapeutic Target Database, literature-reported target

Gene: BRD7
Synonyms: Protein CELTIX-1; CELTIX1; BP75; 75 kDa bromodomain protein
Class: Bromodomain
Function: May play a role in chromatin remodeling. Activator of the Wnt signaling pathway in a DVL1-dependent manner by negatively regulating the GSK3B phosphotransferase activity. Induces dephosphorylation of GSK3B at 'Tyr-216'. Down-regulates TRIM24-mediated activation of transcriptional activation by AR. Transcriptional corepressor that down-regulates the expression of target genes. Binds to target promoters, leading to increased histone H3 acetylation at 'Lys-9' (H3K9ac). Binds to the ESR1 promoter. Recruits BRCA1 and POU2F1 to the ESR1 promoter. Coactivator for TP53-mediated activation of transcription of a set of target genes. Required for TP53-mediated cell-cycle arrest in response to oncogene activation. Promotes acetylation of TP53 at 'Lys-382', and thereby promotes efficient recruitment of TP53 to target promoters. Inhibits cell cycle progression from G1 to S phase. Acts both as coactivator and as corepressor.

Drugs by highest clinical status
Investigative: LP99 (inhibitor)
